Organism: Xenopus tropicalis
Source: Gene Ontology annotations
Aspect: molecular function
Evidence codes: IBA biological aspect of ancestor; IEA electronic annotation

Genes annotated directly (1):
- hddc3 (HD domain containing 3): enables, IEA; IBA

GO term: guanosine-3',5'-bis(diphosphate) 3'-diphosphatase activity
Catalysis of the reaction: guanosine 3',5'-bis(diphosphate) + H2O = diphosphate + GDP + H+.
Identifier: GO:0008893
Synonyms: guanosine-3',5'-bis(diphosphate) 3'-diphosphohydrolase activity; guanosine-3',5'-bis(diphosphate) 3'-pyrophosphohydrolase activity
Parent terms: is a diphosphoric monoester hydrolase activity
